Transcription factor: PITX1 (paired like homeodomain 1)
Species: Homo sapiens
Database: ChEA3 tissue library, breast
Content: genes co-expressed with the factor in samples of this tissue

Co-expressed genes (300):
XTBD1, HM13, NABP2, NAIF1, CCM2, RP11-93B21.1, KIF1C, CYP1D1P, RP11-702L6.1, HOXB2, AC006355.3, RP11-959F10.4, ATP5MC1P7, AL672296.1, CACNB1, RP11-453N3.1, RP11-551G24.3, RP11-506B6.5, RP11-810F22.1, RP11-1437A8.7, RP11-23E10.7, COQ5, VENTXP2, OR5BC1P, RPL23AP73,
GU182343.1, CTB-164L20.1, GAPDHP53, RPSAP11, ARF1P1, RP11-292K15.2, REXO1L9P, LL0XNC01-37G1.2, RP11-16P20.2, CTD-2356P16.6, RP1-278E11.3, RP11-266E8.2, FAM166AP1, RP11-312A15.1, TRIM51CP, OR4G11P, RP11-349A22.2, TUBB4BP5, NOC2LP2, RPS27P5, IGHVIV-44-1, KRTAP22-1, RP11-728L1.1, MC3R, LRIT2,
RP11-882I15.1, KRT19P3, OR5AN2P, RP5-933K21.2, PGAM1P12, RP11-383G10.1, OR52Y1P, FAM47C, MPTX1, KNCN, RP11-562I5.1, CHEK2P4, COLGALT2, AC130709.1, IQCF2, USP17L3, KRT8P46, FAM86C2P, RP11-589C21.1, CYMP, DPPA5, DPRXP7, PGAM4P1, RPL36AP29, RP11-598O12.1,
CH507-254M2.4, RP11-169E6.3, SNX19P2, MTCO2P7, OR2U1P, RP5-884C9.3, RP11-476I15.5, RP4-809F18.1, TMEM105, RP11-583F24.6, LIN28AP1, DNAJB8, RP11-15J23.1, OPN1LW, PRAMEF28P, RFC5P1, TRIM64C, RP11-342M3.2, CDCA4P2, AC023347.2, CIAPIN1P, ZNF734P, ZNF215, RP11-17M15.2, MTCYBP17,
SLC25A6P6, RP4-764D2.1, OR4F14P, OR1R1, RP11-509P12.1, PTGER4P2, RPL7AP25, RP11-467J12.3, MTCO1P7, EIF3KP2, SALL1P1, MTATP6P27, ASH2LP1, ODF1, WDR82P1, ILF2P2, CTD-2535P7.2, RP11-177C12.4, RP11-696F10.1, AC080125.1, RP11-77I22.4, RP5-1068B5.1, RPS19P6, PKMP5, CNDP2,
RIPPLY1, OR4D8P, SLC9A3P3, CSNK1A1P1, RPS26P30, OR4K8P, RPL17P3, TMCC2, FAM163B, RP11-322E11.1, RP11-68E19.1, CABYRP1, RP11-40F6.1, NACAP5, RP11-294C11.10, IL18RAP, AC097374.2, OR9K2, RP11-45J1.1, CACNG3, RP11-299H22.3, RP5-926E3.1, RP11-321E2.11, LDHAL6B, OCA2,
RP11-466F5.9, OR11G2, RP11-402G3.6, LL22NC03-23C6.12, RRP1, DHX9P1, TFDP3, ALG1L8P, OR4F16, OR4F29, PRG2, TRIM68, CTD-2195M15.1, RP3-412A9.15, BEAN1, DUTP7, CTC-394G3.2, OR8J2, CEP89, PGAM1P1, FAM86C1P, RP11-392L5.2, RP11-77B22.1, RP11-463H24.1, OR13H1,
OR7D4, KRTAP6-3, TSPAN32, AF013593.1, AKIP1, CTU1, IGSF22, OR1D3P, RP4-800O15.3, REXO1L12P, RBPMSLP, TOMM22P6, RP11-579D7.8, MTND6P17, FABP5P14, ARHGAP44, IGKV1-37, KRT8P9, RP4-738P11.4, RPL7P44, IGHV7-56, RP1-161N10.1, LAMTOR5, RP11-632K20.6, CES5A,
FMO10P, ACR, KB-1572G7.4, RP11-119J18.1, RP11-723O4.3, RP11-261C10.8, IQCF4P, RP13-539F13.2, CH17-39B16.2, UBTFL5, GSTA8P, CTD-2008O4.1, DDO, RP4-614C10.4, PRDM8, KRT43P, AC073551.1, LILRA3, ACTN4P2, FAM181B, MRPL15P1, CTA-714B7.4, RP11-39C10.1, MORF4L1P4, AC130464.1,
CDK9, RP5-1189B24.1, CABYR, OR4A46P, MTATP6P9, DEFB115, MRGPRD, OR52K1, HMGB3P20, RP11-96L14.8, OR9Q1, OR2M4, RP11-159H10.1, AC006499.1, CDK2AP2P3, CAP2P1, PIEZO1P2, RP11-274J2.1, MTCO1P56, RPL13P4, KRT8P49, AC010677.5, KIF18BP1, CTA-246H3.8, MRPS21P9,
MTCYBP20, BCRP5, RP5-862K6.4, RBM42, CTB-31C7.3, DNAH2, RP11-545M17.3, TXNL4A, XKR3, RP11-120I21.3, RPL17P1, SHPK, MESTP3, RP11-441M10.1, CLCP1, IGKV1D-37, RELA, AP4M1, RPL5P25, GATB, EGR4, RP11-331H2.3, GPR20, RNF41, RHEBL1,
ALG3, PAQR4, OR6K2, VSTM2B, RPSAP24, GBP7, BIRC5, CTD-2557P19.4, RPS10P16, OR2V2, MTCO2P9, SMIM45, RP11-113D19.9, TXN2, CIMAP1A, ZNF461, AC016907.2, OR4K3, RIIAD1, IL9RP4, OR4K2, STK24, USP17L20, SCN11A, CYP2D8P
